# formate-tetrahydrofolate ligase activity

Organism: Drosophila melanogaster
Source: Gene Ontology annotations
Aspect: molecular function
Evidence codes: IEA electronic annotation; ISS sequence or structural similarity; NAS non-traceable author statement

Catalysis of the reaction: ATP + formate + tetrahydrofolate = ADP + phosphate + 10-formyltetrahydrofolate.

Genes annotated directly (1):
- pug (pugilist): enables, NAS PMID:9832531; IEA; ISS

Identifier: GO:0004329
Synonyms: 10-formyl-THF synthetase activity
Parent terms: is a ligase activity, forming carbon-nitrogen bonds
